Organism: Mus musculus
Source: miEAA, GO Annotations indirect mature

microRNAs (3):
mmu-miR-324-3p, mmu-miR-362-5p, mmu-miR-758-3p

microRNA set: Hsp90 deacetylation (GO:0070846)
